Organism: Macaca mulatta
Source: Gene Ontology annotations
Aspect: biological process
Evidence codes: IEA electronic annotation

Genes annotated directly (1):
- LOC717517 (group 10 secretory phospholipase A2): involved in, IEA

Further genes annotated to more specific terms (2):
TNFRSF11A, TNFSF11

GO term: positive regulation of prostaglandin secretion
Any process that activates or increases the frequency, rate or extent of the regulated release of a prostaglandin from a cell.
Identifier: GO:0032308
Synonyms: up regulation of prostaglandin secretion; up-regulation of prostaglandin secretion; upregulation of prostaglandin secretion
Parent terms: is a positive regulation of icosanoid secretion; is a regulation of prostaglandin secretion; is a positive regulation of secretion by cell
Regulates: positively regulates prostaglandin secretion
Child terms with annotated genes: positive regulation of fever generation by positive regulation of prostaglandin secretion (2)
